inositol 1,4,5-trisphosphate-gated calcium channel activity
Xenopus tropicalis, Gene Ontology annotations

Enables the transmembrane transfer of a calcium ion by a channel that opens when inositol 1,4,5-trisphosphate (IP3) has been bound by the channel complex or one of its constituent parts.

Identifier: GO:0005220
Synonyms: inositol 1,4,5-trisphosphate-sensitive calcium-release channel activity; inositol-1,4,5-trisphosphate receptor activity; InsP3 receptor; IP3 receptor activity
Parent terms: is a intracellularly gated calcium channel activity
Aspect: molecular function
Evidence codes: IBA biological aspect of ancestor; IEA electronic annotation

Genes annotated directly (3):
- itpr2 (inositol 1,4,5-trisphosphate receptor, type 2): enables, IEA; IBA
- itpr3 (inositol 1,4,5-trisphosphate receptor, type 3): enables, IEA; IBA
- itpr1 (inositol 1,4,5-trisphosphate receptor type 1): enables, IEA; IBA
